Organism: Drosophila melanogaster
Source: FlyEnrichr library GO Biological Process 2018
Set type: genes annotated to a Gene Ontology biological process

Genes (23):
cbc, Clp, Cpsf100, Cpsf160, Cpsf73, Fip1, Gld2, hrg, IntS11, IntS9, MTPAP, nanos, orb, Pabp2, Pcf11, Rrp6, sbr, Ssu72, Sym, Trf4-1, Trf4-2, wisp, ZC3H3

Gene set: RNA polyadenylation (GO:0043631)
